# dethiobiotin synthase activity

Organism: Candida tropicalis MYA-3404
Source: Gene Ontology annotations
Aspect: molecular function
Evidence codes: IEA electronic annotation

Catalysis of the reaction: 7,8-diaminononanoate + ATP + CO2 = ADP + dethiobiotin + 4 H+ + phosphate.

Genes annotated directly (1):
- CTRG_05853 (dethiobiotin synthase): enables, IEA

Identifier: GO:0004141
Parent terms: is a cyclo-ligase activity
